Curated Gene Ontology annotations of one organism
Evidence codes: EXP inferred from experiment

glycerol-3-phosphate O-acyltransferase activity (molecular function, GO:0004366)
- ATS1;2 (Glycerol-3-phosphate acyltransferase ATS12, chloroplastic): enables, EXP PMID:9016814; enables, EXP PMID:14684887

rRNA N-glycosylase activity (molecular function, GO:0030598)
- P84531 (Ribosome-inactivating protein cucurmosin): enables, EXP PMID:18652900

Organism: Cucurbita moschata
